MP_ABNORMAL_NEUROENDOCRINE_GLAND_PHYSIOLOGY
Mus musculus, MSigDB 2026.2.Mm, Mammalian Phenotype Ontology

any functional anomaly of any of the organized aggregations of cells that function as secretory or excretory organs and that release hormones in response to neural stimuli

Exact source: MP:0013570

Members (30):
- Aanat (arylalkylamine N-acetyltransferase)
- Apoe (apolipoprotein E)
- Arnt2 (aryl hydrocarbon receptor nuclear translocator 2)
- Asmt (acetylserotonin O-methyltransferase)
- Chd7 (chromodomain helicase DNA binding protein 7)
- Ddo (D-aspartate oxidase)
- Drd2 (dopamine receptor D2)
- Egr1 (early growth response 1)
- Esr1 (estrogen receptor 1 (alpha))
- Gal (galanin and GMAP prepropeptide)
- Gk (glycerol kinase)
- Gnrh1 (gonadotropin releasing hormone 1)
- Gnrhr (gonadotropin releasing hormone receptor)
- Gsx1 (GS homeobox 1)
- Kalrn (kalirin, RhoGEF kinase)
- Nog (noggin)
- Npffr1 (neuropeptide FF receptor 1)
- Otx1 (orthodenticle homeobox 1)
- Pcsk1 (proprotein convertase subtilisin/kexin type 1)
- Pou1f1 (POU domain, class 1, transcription factor 1)
- Prl (prolactin)
- Prl3c1 (prolactin family 3, subfamily c, member 1)
- Prop1 (paired like homeodomain factor 1)
- Rasgrf1 (RAS protein-specific guanine nucleotide-releasing factor 1)
- Scg3 (secretogranin III)
- Slc17a9 (solute carrier family 17, member 9)
- Slc6a3 (solute carrier family 6 (neurotransmitter transporter, dopamine), member 3)
- Sytl4 (synaptotagmin-like 4)
- Thrb (thyroid hormone receptor beta)
- Wwox (WW domain-containing oxidoreductase)
